Gene list: fcgr2b
Organism: Homo sapiens
Source: Harmonizome dataset GeneRIF Biological Term Annotations
Set type: biological term
Association: gene-biological term associations from literature-supported statements describing functions of genes
Measurement: association by literature curation
Fc fragment of IgG, low affinity IIb, receptor (CD32). The protein encoded by this gene is a low affinity receptor for the Fc region of immunoglobulin gamma complexes. The encoded protein is involved in the phagocytosis of immune complexes and in the regulation of antibody production by B-cells. Variations in this gene may increase susceptibilty to systemic lupus erythematosus (SLE). Several transcript variants encoding different isoforms have been found for this gene. [provided by RefSeq, Jun 2010] (NCBI Entrez Gene Database, 2213)

Genes (8):
JUN, FCGR3B, FCGR3A, NUP98, HOXA9, FCGR2C, FCGR2B, FCGR2A
